scavenger receptor activity
Caenorhabditis elegans, Gene Ontology annotations

Combining with any modified low-density lipoprotein (LDL) or other polyanionic ligand and delivering the ligand into the cell via endocytosis. Ligands include acetylated and oxidized LDL, Gram-positive and Gram-negative bacteria, apoptotic cells, amyloid-beta fibrils, and advanced glycation end products (AGEs).

Identifier: GO:0005044
Parent terms: is a cargo receptor activity
Aspect: molecular function
Evidence codes: IBA biological aspect of ancestor; IEA electronic annotation; IPI physical interaction; ISS sequence or structural similarity

Genes annotated directly (1):
- ced-1 (Cell death abnormality protein 1): enables, IPI with ttr-52 PMID:20526330; IEA; IBA; ISS PMID:11163239

Genes annotated directly: enables, IBA (7):
scav-1 scav-2 scav-3 scav-4 scav-5 scav-6 Y64G10A.7
